# membrane attack complex

Organism: Mus musculus
Source: Gene Ontology annotations
Aspect: cellular component
Evidence codes: IBA biological aspect of ancestor; IEA electronic annotation; ISO sequence orthology; ISS sequence or structural similarity

A protein complex produced by sequentially activated components of the complement cascade inserted into a target cell membrane and forming a pore leading to cell lysis via ion and water flow.

Genes annotated directly (8):
- AI182371 (expressed sequence AI182371): part of, ISO
- C6 (complement component 6): part of, IEA; IBA; ISO
- C7 (complement component 7): part of, IEA; IBA; ISO
- C8a (complement component 8, alpha polypeptide): part of, IEA; ISO; ISS; IBA
- C8b (complement component 8, beta polypeptide): part of, IEA; ISS; IBA; ISO
- C8g (complement component 8, gamma polypeptide): part of, IEA; IBA; ISO
- C9 (complement component 9): part of, IEA; ISS; IBA; ISO
- Hc (hemolytic complement): part of, ISS; IEA; ISO

Identifier: GO:0005579
Synonyms: MAC; TCC; terminal complement complex
Parent terms: is a pore complex; is a plasma membrane protein complex
